Premature graying of hair
Homo sapiens, Human Phenotype Ontology gene annotations

Development of gray hair at a younger than normal age.

Identifier: HP:0002216
Synonyms: Early graying; Early greying; Premature graying; Premature greying; Premature greying of hair; Premature hair graying
Parent terms: is a Prematurely aged appearance; is a Abnormality of hair pigmentation
Child terms with annotated genes: Premature graying of body hair (1)

Genes with this phenotype in their diseases (51):
- TYMS (thymidylate synthetase): Dyskeratosis congenita (ORPHA:1775, occasional)
- RTEL1 (regulator of telomere elongation helicase 1): Hoyeraal-Hreidarsson syndrome (ORPHA:3322, frequent); Dyskeratosis congenita (ORPHA:1775, occasional)
- STN1 (STN1 subunit of CST complex): cerebroretinal microangiopathy with calcifications and cysts 2 (OMIM:617341, 2/2)
- HLA-DRB1 (major histocompatibility complex, class II, DR beta 1): Vogt-Koyanagi-Harada disease (ORPHA:3437, very frequent)
- USB1 (U6 snRNA biogenesis phosphodiesterase 1): Dyskeratosis congenita (ORPHA:1775, occasional)
- TTI1 (TELO2 interacting protein 1): neurodevelopmental disorder with microcephaly and movement abnormalities (OMIM:620445, 1/11)
- MTAP (methylthioadenosine phosphorylase): diaphyseal medullary stenosis-bone malignancy syndrome (OMIM:112250, occasional)
- SOX10 (SRY-box transcription factor 10): Waardenburg syndrome type 4C (OMIM:613266); Waardenburg-Shah syndrome (ORPHA:897, very frequent); Waardenburg syndrome type 2 (ORPHA:895, very frequent); 2 more
- PAX3 (paired box 3): Waardenburg syndrome type 1 (ORPHA:894, frequent); Waardenburg syndrome type 1 (OMIM:193500, 3/5); Waardenburg syndrome type 3 (OMIM:148820, 1/1)
- NHP2 (NHP2 ribonucleoprotein): Dyskeratosis congenita (ORPHA:1775, occasional)
- TYR (tyrosinase): Waardenburg syndrome type 2 (ORPHA:895, very frequent)
- INSR (insulin receptor): Rabson-Mendenhall syndrome (ORPHA:769, occasional)
- SPRTN (SprT-like N-terminal domain): progeroid features-hepatocellular carcinoma predisposition syndrome (OMIM:616200, 1/3)
- FAS (Fas cell surface death receptor): Vogt-Koyanagi-Harada disease (ORPHA:3437, very frequent)
- MYO5A (myosin VA): Neuroectodermal melanolysosomal disease (ORPHA:33445, very frequent); Griscelli syndrome type 1 (ORPHA:79476, very frequent)
- TERT (telomerase reverse transcriptase): pulmonary fibrosis and/or bone marrow failure, Telomere-related, 1 (OMIM:614742, 8/20); dyskeratosis congenita, autosomal dominant 1 (OMIM:127550, 4/12); dyskeratosis congenita, autosomal dominant 2 (OMIM:613989, 3/6); 2 more
- PSMB8 (proteasome 20S subunit beta 8): proteasome-associated autoinflammatory syndrome 1 (OMIM:256040, 1/12)
- TERC (telomerase RNA component): Pulmonary Fibrosis and/or Bone Marrow Failure Syndrome, Telomere-Related, 2 (OMIM:614743); dyskeratosis congenita, autosomal dominant 1 (OMIM:127550, 4/12); Hoyeraal-Hreidarsson syndrome (ORPHA:3322, frequent); 1 more
- NOP10 (NOP10 ribonucleoprotein): Dyskeratosis congenita (ORPHA:1775, occasional)
- POT1 (protection of telomeres 1): pulmonary fibrosis and/or bone marrow failure syndrome, telomere-related, 8 (OMIM:620367, 1/1)
- RAB27A (RAB27A, member RAS oncogene family): Griscelli syndrome type 2 (ORPHA:79477, very frequent)
- EDN3 (endothelin 3): Waardenburg syndrome type 4B (OMIM:613265); Waardenburg-Shah syndrome (ORPHA:897, very frequent)
- PARN (poly(A)-specific ribonuclease): pulmonary fibrosis and/or bone marrow failure, Telomere-related, 4 (OMIM:616371, occasional); Hoyeraal-Hreidarsson syndrome (ORPHA:3322, frequent); Dyskeratosis congenita (ORPHA:1775, occasional)
- KITLG (KIT ligand): Waardenburg syndrome type 2 (ORPHA:895, very frequent); Waardenburg syndrome 2F (OMIM:619947, 2/6)
- TINF2 (TERF1 interacting nuclear factor 2): dyskeratosis congenita, autosomal dominant 1 (OMIM:127550, 4/12); dyskeratosis congenita, autosomal dominant 3 (OMIM:613990); Hoyeraal-Hreidarsson syndrome (ORPHA:3322, frequent); 1 more
- ACD (ACD shelterin complex subunit and telomerase recruitment factor): Hoyeraal-Hreidarsson syndrome (ORPHA:3322, frequent); Dyskeratosis congenita (ORPHA:1775, occasional)
- RPA1 (replication protein A1): pulmonary fibrosis and/or bone marrow failure, telomere-related, 6 (OMIM:619767, 1/4)
- ATM (ATM serine/threonine kinase): Ataxia-telangiectasia (ORPHA:100, very frequent)
- TFAP2A (transcription factor AP-2 alpha): branchiooculofacial syndrome (OMIM:113620, 2/6); Branchio-oculo-facial syndrome (ORPHA:1297, frequent)
- BRCC3 (BRCA1/BRCA2-containing complex subunit 3): Moyamoya angiopathy-short stature-facial dysmorphism-hypergonadotropic hypogonadism syndrome (ORPHA:280679, frequent)
- IRF4 (interferon regulatory factor 4): immunodeficiency 131 (OMIM:621097, 3/3)
- NPM1 (nucleophosmin 1): Dyskeratosis congenita (ORPHA:1775, occasional)
- PTPN22 (protein tyrosine phosphatase non-receptor type 22): Vogt-Koyanagi-Harada disease (ORPHA:3437, very frequent)
- ERCC6 (ERCC excision repair 6, chromatin remodeling factor): Cockayne syndrome type 3 (ORPHA:90324, occasional)
- ELN (elastin): Williams-Beuren syndrome (OMIM:194050, frequent)
- LMNA (lamin A/C): Autosomal semi-dominant severe lipodystrophic laminopathy (ORPHA:280365, very frequent); LMNA-related cardiocutaneous progeria syndrome (ORPHA:363618, very frequent); Atypical Werner syndrome (ORPHA:79474, very frequent)
- MLXIPL (MLX interacting protein like): Williams-Beuren syndrome (OMIM:194050, frequent)
- MDM2 (MDM2 proto-oncogene): lessel-kubisch syndrome (OMIM:618681, 1/1)
- MITF (melanocyte inducing transcription factor): Waardenburg syndrome type 2A (OMIM:193510, 8/8); Waardenburg-Shah syndrome (ORPHA:897, very frequent); Waardenburg syndrome type 2 (ORPHA:895, very frequent)
- DKC1 (dyskerin pseudouridine synthase 1): dyskeratosis congenita, X-linked (OMIM:305000); Hoyeraal-Hreidarsson syndrome (ORPHA:3322, frequent); Dyskeratosis congenita (ORPHA:1775, occasional)
- SLC5A6 (solute carrier family 5 member 6): peripheral motor neuropathy, childhood-onset, biotin-responsive (OMIM:619903, 1/5)
- CTC1 (CST telomere replication complex component 1): cerebroretinal microangiopathy with calcifications and cysts 1 (OMIM:612199, 3/12); Dyskeratosis congenita (ORPHA:1775, occasional)
- WRAP53 (WD repeat containing antisense to TP53): Dyskeratosis congenita (ORPHA:1775, occasional)
- ERCC8 (ERCC excision repair 8, CSA ubiquitin ligase complex subunit): Cockayne syndrome type 3 (ORPHA:90324, occasional)
- RECQL4 (RecQ like helicase 4): Rothmund-Thomson syndrome type 2 (OMIM:268400)
- SNAI2 (snail family transcriptional repressor 2): Waardenburg syndrome type 2 (ORPHA:895, very frequent)
- DPP9 (dipeptidyl peptidase 9): hatipoglu immunodeficiency syndrome (OMIM:620331, 1/4)
- EDNRB (endothelin receptor type B): Waardenburg syndrome type 4A (OMIM:277580); Waardenburg-Shah syndrome (ORPHA:897, very frequent); Waardenburg syndrome type 2 (ORPHA:895, very frequent)
- WRN (WRN RecQ like helicase): Werner syndrome (ORPHA:902, very frequent); Werner syndrome (OMIM:277700, 2/2)
- ZNF699 (zinc finger protein 699): DEGCAGS syndrome (OMIM:619488, 1/13)
- NAF1 (nuclear assembly factor 1 ribonucleoprotein): pulmonary fibrosis and/or bone marrow failure syndrome, telomere-related, 7 (OMIM:620365, 3/5)

Further genes annotated to more specific terms (1):
- DSTYK (dual serine/threonine and tyrosine protein kinase)
